Organism: Caenorhabditis elegans
Source: WormEnrichr library GO Biological Process 2018
Set type: genes annotated to a Gene Ontology biological process

Genes (40):
- aha-1 (Aryl hydrocarbon receptor nuclear translocator homolog)
- asd-1 (RRM domain-containing protein)
- blmp-1 (B lymphocyte-induced maturation protein 1 homolog)
- calf-1 (CAlcium channel Localization Factor)
- ceh-30 (Homeobox protein ceh-30)
- ceh-31 (Homeobox protein ceh-31)
- dagl-2 (sn-1-specific diacylglycerol lipase)
- dig-1 (Mesocentin)
- dpff-1 (Zinc finger protein dpff-1)
- egl-13 (HMG box domain-containing protein;Transcription factor egl-13)
- egl-19 (Voltage-dependent L-type calcium channel subunit alpha)
- fox-1 (Sex determination protein fox-1)
- inx-19 (Innexin-19)
- ldb-1 (LIM domain-binding protein 1;LIM interaction domain-containing protein)
- lin-5 (Spindle apparatus protein lin-5)
- lnp-1 (Endoplasmic reticulum junction formation protein lunapark;Endoplasmic reticulum junction formation protein lunapark-1)
- mcm-4 (DNA replication licensing factor mcm-4)
- mig-21 (Abnormal cell migration protein 21)
- nab-1 (Neurabin-1)
- nsy-1 (Mitogen-activated protein kinase kinase kinase nsy-1;mitogen-activated protein kinase kinase kinase)
- nsy-4 (Clc-like protein)
- nsy-7 (Transcription factor nsy-7)
- ptp-3 (Tyrosine-protein phosphatase Lar-like;protein-tyrosine-phosphatase)
- rig-6 (Contactin rig-6)
- sad-1 (Serine/threonine kinase SAD-1)
- sam-10 (Single-stranded DNA-binding protein homolog sam-10)
- sek-1 (Dual specificity mitogen-activated protein kinase kinase sek-1)
- sel-12 (Presenilin sel-12)
- spn-4 (RRM domain-containing protein)
- syg-1 (Ig-like domain-containing protein;Synaptogenesis protein syg-1)
- syg-2 (Nephrin;Synaptogenesis protein syg-2)
- tag-30 (BTB domain-containing protein)
- unc-119 (Protein unc-119)
- unc-130 (Forkhead box protein unc-130)
- unc-2 (Voltage-dependent calcium channel type A subunit alpha-1)
- unc-4 (Homeobox protein unc-4)
- unc-40 (Netrin receptor unc-40)
- unc-53 (Adapter protein unc-53;Calponin-homology (CH) domain-containing protein)
- unc-83 (KASH domain-containing protein;Nuclear migration protein unc-83)
- unc-84 (Nuclear migration and anchoring protein unc-84)

Gene set: nervous system development (GO:0007399)
